microRNA: rno-miR-24-3p
Species: Rattus norvegicus
Database: miRDB v6.0
Method: targets predicted by MirTarget, scored from 50 to 100; a score above 80 is most likely real

Predicted targets, score 80 to 90 (70):
- Tex29 (testis expressed 29)
- Hip1r (huntingtin interacting protein 1 related)
- Dagla (diacylglycerol lipase, alpha)
- Tceanc2 (transcription elongation factor A N-terminal and central domain containing 2)
- Dnase2b (deoxyribonuclease 2 beta)
- Mau2 (MAU2 sister chromatid cohesion factor)
- Vstm4 (V-set and transmembrane domain containing 4)
- Hgh1 (HGH1 cochaperone)
- Rer1 (retention in endoplasmic reticulum sorting receptor 1)
- Nefm (neurofilament medium chain)
- Cox15 (cytochrome c oxidase assembly factor COX15)
- Zswim7 (zinc finger, SWIM-type containing 7)
- Poll (DNA polymerase lambda)
- Rap1a (RAP1A, member of RAS oncogene family)
- Nfxl1 (nuclear transcription factor, X-box binding-like 1)
- Limk2 (LIM domain kinase 2)
- Chd5 (chromodomain helicase DNA binding protein 5)
- Apob (apolipoprotein B)
- Spast (spastin)
- Zkscan7 (zinc finger with KRAB and SCAN domains 7)
- Lsm10 (LSM10, U7 small nuclear RNA associated)
- Nol8 (nucleolar protein 8)
- Ranbp10 (RAN binding protein 10)
- Tmem30c (transmembrane protein 30C)
- Rbm41 (RNA binding motif protein 41)
- Rsbn1l (round spermatid basic protein 1-like)
- Stat2 (signal transducer and activator of transcription 2)
- Pkdcc (protein kinase domain containing, cytoplasmic)
- Bhlhe22 (basic helix-loop-helix family, member e22)
- Ndst1 (N-deacetylase and N-sulfotransferase 1)
- Cers3 (ceramide synthase 3)
- Bcl2l11 (Bcl2-like 11)
- Tmem115 (transmembrane protein 115)
- Usp49 (ubiquitin specific peptidase 49)
- Amotl2 (angiomotin like 2)
- Slc7a6 (solute carrier family 7 member 6)
- Pdgfra (platelet derived growth factor receptor alpha)
- Abcb9 (ATP binding cassette subfamily B member 9)
- B3gnt5 (UDP-GlcNAc:betaGal beta-1,3-N-acetylglucosaminyltransferase 5)
- Zfp287 (zinc finger protein 287)
- Nav2 (neuron navigator 2)
- Rnf138 (ring finger protein 138)
- Sptlc2 (serine palmitoyltransferase, long chain base subunit 2)
- Sdf2 (stromal cell derived factor 2)
- Trmt6 (tRNA methyltransferase 6 non-catalytic subunit)
- Gal3st3 (galactose-3-O-sulfotransferase 3)
- Apba1 (amyloid beta precursor protein binding family A member 1)
- Gfer (growth factor, augmenter of liver regeneration)
- Snap91 (synaptosome associated protein 91)
- Fut4 (fucosyltransferase 4)
- Nup42 (nucleoporin 42)
- H2ax (H2A.X variant histone)
- Ugcg (UDP-glucose ceramide glucosyltransferase)
- Faslg (Fas ligand)
- Ttyh3 (tweety family member 3)
- Atp13a2 (ATPase cation transporting 13A2)
- Cdk16 (cyclin-dependent kinase 16)
- Mbd6 (methyl-CpG binding domain protein 6)
- Crat (carnitine O-acetyltransferase)
- Polr3d (RNA polymerase III subunit D)
- Aarsd1 (alanyl-tRNA synthetase domain containing 1)
- Rnf2 (ring finger protein 2)
- Pomk (protein-O-mannose kinase)
- Poldip3 (DNA polymerase delta interacting protein 3)
- Samd4b (sterile alpha motif domain containing 4B)
- Dyrk2 (dual specificity tyrosine phosphorylation regulated kinase 2)
- Eci2 (enoyl-CoA delta isomerase 2)
- Reep1 (receptor accessory protein 1)
- Apol9a (apolipoprotein L9a)
- Oxtr (oxytocin receptor)

Predicted targets, score 90 to 100 (29):
- Tada2b (transcriptional adaptor 2B)
- Ark2c (arkadia (RNF111) C-terminal like ring finger ubiquitin ligase 2C)
- Sstr1 (somatostatin receptor 1)
- Gtpbp3 (GTP binding protein 3)
- C15h8orf58 (similar to human chromosome 8 open reading frame 58)
- Abhd13 (abhydrolase domain containing 13)
- Gad1 (glutamate decarboxylase 1)
- Nup210 (nucleoporin 210)
- Cxcr3 (C-X-C motif chemokine receptor 3)
- Mboat7 (membrane bound acylglycerophosphatidylinositol O-acyltransferase MBOAT7)
- Nsd2 (nuclear receptor binding SET domain protein 2)
- G6pd (glucose-6-phosphate dehydrogenase)
- Hnf1b (HNF1 homeobox B)
- Stx5 (syntaxin 5)
- Exog (exo/endonuclease G)
- Ptprf (protein tyrosine phosphatase, receptor type, F)
- Kat7 (lysine acetyltransferase 7)
- Insig1 (insulin induced gene 1)
- Cdx2 (caudal type homeo box 2)
- Med4 (mediator complex subunit 4)
- Tspan14 (tetraspanin 14)
- Matr3 (matrin 3)
- Diaph1 (diaphanous-related formin 1)
- Cmtm7 (CKLF-like MARVEL transmembrane domain containing 7)
- Raet1l (retinoic acid early transcript 1L)
- Entpd6 (ectonucleoside triphosphate diphosphohydrolase 6)
- Appl2 (adaptor protein, phosphotyrosine interacting with PH domain and leucine zipper 2)
- Cabp7 (calcium binding protein 7)
- Uqcc1 (ubiquinol-cytochrome c reductase complex assembly factor 1)

Transcript models since retired from RefSeq, score 80 or more (2):
NM_001025662, NM_001313940
